# chromosome 22q11.2 deletion syndrome, distal

Organism: Homo sapiens
Source: Rat Genome Database disease ontology annotations
Evidence codes: IAGP association of genotype and phenotype

A chromosomal deletion syndrome that has material basis in deletion of the chromosome 22q11.2 region, distinct from DiGeorge syndrome and velocardiofacial syndrome.

Genes annotated directly (1):
- ABCA3 (ATP binding cassette subfamily A member 3): IAGP from ClinVar PMID:28492532

Identifier: DOID:0060413
Synonyms: DiGeorge syndrome and Velocardiofacial syndrome; distal 22q11.2 microdeletion syndrome
Parent terms: is a 22q11 Deletion Syndrome
